GO term: extrasynaptic signaling via GABA
Species: Homo sapiens
Database: Gene Ontology annotations
Description: Cell-cell signaling that starts with the activation of extrasynaptic GABA receptors in neurons through binding of ambient gamma-aminobutyric acid present in the extracellular fluid.
Identifier: GO:0160001
Parent terms: is a gamma-aminobutyric acid signaling pathway
Aspect: biological process
Evidence codes: NAS non-traceable author statement

Genes annotated directly (8):
- GABRA1 (gamma-aminobutyric acid type A receptor subunit alpha1): involved in, NAS PMID:18204487
- GABRA6 (gamma-aminobutyric acid type A receptor subunit alpha6): involved in, NAS PMID:35355020
- GABRG2 (gamma-aminobutyric acid type A receptor subunit gamma2): involved in, NAS PMID:35355020
- GABRB2 (gamma-aminobutyric acid type A receptor subunit beta2): involved in, NAS PMID:18204487; NAS PMID:35355020
- GABRB1 (gamma-aminobutyric acid type A receptor subunit beta1): involved in, NAS PMID:35355020
- GABRA4 (gamma-aminobutyric acid type A receptor subunit alpha4): involved in, NAS PMID:35355020
- GABRD (gamma-aminobutyric acid type A receptor subunit delta): involved in, NAS PMID:18204487
- GABRB3 (gamma-aminobutyric acid type A receptor subunit beta3): involved in, NAS PMID:35355020

Complexes and other annotated entities (7):
- GABA-A receptor alpha6-beta1-gamma2 complex: involved in, NAS PMID:35355020
- GABA-A receptor alpha6-beta2-gamma2: involved in, NAS PMID:35355020
- GABA-A receptor, alpha1-beta2-delta: involved in, NAS PMID:18204487
- GABA-A receptor, alpha4-beta1-gamma2 complex: involved in, NAS PMID:35355020
- GABA-A receptor, alpha4-beta2-gamma2: involved in, NAS PMID:35355020
- GABA-A receptor, alpha4-beta3-gamma2: involved in, NAS PMID:35355020
- GABA-A receptor, beta3-gamma2 complex: involved in, NAS PMID:35355020
